Organism: Mus musculus
Source: Alliance of Genome Resources curated wild-type expression (part 1 of 2)
Aspect: anatomical structure

Genes expressed here (817):
- B3galt5: (TS28, RT-PCR)
- Ros1: (TS28, RNase protection) PMID:1638975
- Cacnb2 (calcium channel, voltage-dependent, beta 2 subunit): (TS28, knock-in reporter) PMID:24194600
- H2-DMa: (TS28, RT-PCR)
- Col6a2: (TS28, knock-in reporter) PMID:24194600
- Mpzl1: (TS28, knock-in reporter) PMID:24194600
- Cd248: (TS28, knock-in reporter) PMID:24194600
- Psmc1: (TS28, RT-PCR)
- Sstr4: (TS28, RT-PCR)
- Fzd1: (TS28, RT-PCR)
- Apoe: (TS28, RT-PCR)
- Cftr: (TS28, RT-PCR)
- Mns1: (TS28, RT-PCR)
- Slc7a8: (TS28, RT-PCR)
- Gabrp (gamma-aminobutyric acid type A receptor subunit pi): (TS28, RT-PCR)
- Ift70a2: (TS28, knock-in reporter) PMID:24194600
- Rora: (TS28, RT-PCR)
- Mmp7: (TS28, RT-PCR)
- Ncoa5: (TS28, knock-in reporter) PMID:24194600
- Lepr: (TS28, RT-PCR)
- Casp2: (TS28, RT-PCR)
- Tpp1: (TS28, RT-PCR)
- Ywhaz: (TS28, RT-PCR)
- Dnase1l2: (TS28, knock-in reporter) PMID:24194600
- Lmbr1: (TS28, RT-PCR)
- Ccnd2: (TS28, RT-PCR)
- Atp2b1: (TS28, knock-in reporter) PMID:24194600
- Adam21: (TS28, RT-PCR)
- Ezh2: (TS28, RT-PCR)
- Dnajc3: (TS28, RT-PCR)
- Oprd1: (TS28, RT-PCR)
- Slc1a1: (TS28, RT-PCR)
- Nos3: (TS28, RT-PCR)
- Kpna2: (TS28, RT-PCR)
- Dsc2: (TS28, RT-PCR)
- Cops7a: (TS28, knock-in reporter) PMID:24194600
- Adra2a: (TS28, knock-in reporter) PMID:24194600
- F13a1: (TS28, knock-in reporter) PMID:24194600
- Hoxc9: (TS28, RT-PCR)
- Arg1: (TS28, RT-PCR)
- Slc25a3 (solute carrier family 25 (mitochondrial carrier, phosphate carrier), member 3): (TS28, knock-in reporter) PMID:24194600
- Mitf: (TS28, RT-PCR)
- Lyn: (TS28, RT-PCR)
- Tbxa2r: (TS28, RT-PCR)
- Spast: (TS28, knock-in reporter) PMID:24194600
- Chuk (conserved helix-loop-helix ubiquitous kinase): (TS28, RT-PCR)
- Gsdmc: (TS28, northern) PMID:17350798; (TS28, RNA in situ) PMID:17350798
- Kcnab2: (TS28, RT-PCR)
- Map2k6: (TS28, RT-PCR)
- Slc2a2: (TS28, knock-in reporter) PMID:24194600
- Rad21: (TS28, RT-PCR)
- Snai2: (TS28, knock-in reporter) PMID:24194600
- Acta1: (TS28, RT-PCR)
- Pkia: (TS28, RT-PCR)
- Kpna1: (TS28, RT-PCR)
- Rgs2 (regulator of G-protein signaling 2): (TS28, RT-PCR)
- Pde2a: (TS28, immunohistochemistry) PMID:19506089
- Fabp2 (fatty acid binding protein 2, intestinal): (TS28, RT-PCR)
- Thbd: (TS28, knock-in reporter) PMID:24194600
- Zfp36 (zinc finger protein 36): (TS28, RT-PCR)
- Gjc1: (TS28, knock-in reporter) PMID:24194600
- Rabl6: (TS28, knock-in reporter) PMID:24194600
- Zhx3: (TS28, knock-in reporter) PMID:24194600
- Uts2: (TS28, knock-in reporter) PMID:24194600
- Fads1: (TS28, knock-in reporter) PMID:24194600
- Akt1: (TS28, RT-PCR)
- Tjp1: (TS28, RT-PCR)
- Tnf (tumor necrosis factor): (TS28, RT-PCR)
- Pnoc: (TS28, RT-PCR)
- Phpt1: (TS28, knock-in reporter) PMID:24194600
- Ceacam10: (TS28, RNase protection) PMID:7744068
- Ap4e1: (TS28, knock-in reporter) PMID:24194600
- Hsph1: (TS28, RT-PCR)
- Nefm: (TS21, immunohistochemistry) PMID:8730812
- Ryk: (TS28, RT-PCR)
- Cdk9: (TS28, knock-in reporter) PMID:24194600
- Esrrg: (TS28, RT-PCR)
- Itga4: (TS28, RT-PCR)
- Twist2: (TS28, knock-in reporter) PMID:24194600
- Pcdh18: (TS28, knock-in reporter) PMID:24194600
- Retnlb: (TS28, northern) PMID:11209052
- St8sia1: (TS28, RT-PCR)
- Ms4a1: (TS28, RT-PCR)
- Retreg2: (TS28, northern) PMID:19838196
- Jund: (TS28, RT-PCR)
- Rpsa: (TS28, RT-PCR)
- Cer1: (TS28, RT-PCR)
- Ccr6: (TS28, RT-PCR); (TS28, knock-in reporter) PMID:24194600
- Wtip: (TS28, knock-in reporter) PMID:24194600
- Txndc5 (thioredoxin domain containing 5): (TS28, knock-in reporter) PMID:24194600
- Htr5a: (TS28, RT-PCR)
- Ptger1: (TS28, RT-PCR)
- S100a6 (S100 calcium binding protein A6 (calcyclin)): (TS28, knock-in reporter) PMID:24194600
- Hells: (TS28, knock-in reporter) PMID:24194600
- Scg3: (TS28, RT-PCR)
- Pon2: (TS28, RT-PCR)
- Slc1a2 (solute carrier family 1 (glial high affinity glutamate transporter), member 2): (TS28, RT-PCR)
- Pou2af1: (TS28, RT-PCR)
- Slc2a4: (TS28, RT-PCR)
- Hnf4a: (TS28, RT-PCR)
- Cacna1c: (TS28, RT-PCR)
- Gmppa: (TS28, northern) PMID:24035193
- Ube3c: (TS28, knock-in reporter) PMID:24194600
- Prdx3: (TS28, RT-PCR)
- Zzef1: (TS28, knock-in reporter) PMID:24194600
- Bcl2: (TS28, RT-PCR)
- Sqstm1: (TS28, RT-PCR)
- Mapre1: (TS28, RT-PCR)
- Cox15: (TS28, knock-in reporter) PMID:24194600
- Adcy5: (TS28, RT-PCR)
- Hoxa10: (TS28, RT-PCR)
- Acvr1: (TS28, knock-in reporter) PMID:24194600
- Lum: (TS28, knock-in reporter) PMID:24194600
- Scg2: (TS28, RT-PCR)
- Brca2: (TS28, RT-PCR)
- Ypel3: (TS28, knock-in reporter) PMID:24194600
- Serpinb5: (TS28, RT-PCR)
- Kcna1: (TS28, knock-in reporter) PMID:24194600
- Slc9a6: (TS28, RT-PCR)
- Pepd: (TS28, RT-PCR)
- Mbd6: (TS28, knock-in reporter) PMID:24194600
- Kcnj5: (TS28, RT-PCR)
- Trpc5: (TS28, knock-in reporter) PMID:24194600
- Laptm4a: (TS28, RT-PCR)
- Ocln: (TS28, RT-PCR)
- Gucy2c: (TS28, northern) PMID:8780725
- Col4a1: (TS28, RT-PCR)
- Septin5: (TS28, knock-in reporter) PMID:24194600
- Retreg1: (TS28, northern) PMID:19838196
- Klf9: (TS28, knock-in reporter) PMID:24194600
- Kcnh6: (TS28, knock-in reporter) PMID:24194600
- Bid: (TS28, RT-PCR)
- Stat3: (TS28, RT-PCR)
- Kcnc2: (TS28, knock-in reporter) PMID:24194600
- Pigm: (TS28, knock-in reporter) PMID:24194600
- Fasl (Fas ligand): (TS28, RT-PCR)
- Hoxc10: (TS28, RT-PCR)
- Prr15l: (TS28, knock-in reporter) PMID:24194600
- Ccl9 (C-C motif chemokine ligand 9): (TS28, RT-PCR); (TS28, knock-in reporter) PMID:24194600
- Pafah1b2: (TS28, RT-PCR)
- Sem1: (TS28, RT-PCR)
- Efs: (TS28, RT-PCR)
- Tent4a: (TS28, knock-in reporter) PMID:24194600
- Tpsab1: (TS28, RT-PCR)
- Nub1: (TS28, knock-in reporter) PMID:24194600
- Ctnnb1: (TS28, RT-PCR)
- Ccrl2 (C-C motif chemokine receptor-like 2): (TS28, RT-PCR)
- Drd1: (TS28, RT-PCR)
- Clca2 (chloride channel accessory 2): (TS28, RT-PCR)
- Prkcd: (TS28, RT-PCR)
- Cnbp: (TS28, RT-PCR)
- Cd38: (TS28, RT-PCR)
- Tmpo: (TS28, RT-PCR)
- Patz1: (TS28, knock-in reporter) PMID:24194600
- Bag1: (TS28, RT-PCR)
- Nampt: (TS28, knock-in reporter) PMID:24194600
- Btbd3 (BTB domain containing 3): (TS28, knock-in reporter) PMID:24194600
- Atp6v0a4: (TS28, knock-in reporter) PMID:24194600
- Adora2b: (TS28, RT-PCR)
- Vegfb: (TS28, RT-PCR)
- Braf (B-Raf proto-oncogene, serine/threonine kinase): (TS28, RT-PCR)
- Hoxa3 (homeobox A3): (TS28, RT-PCR)
- Bnip5: (TS28, knock-in reporter) PMID:24194600
- Hoxa6: (TS28, RT-PCR)
- Sidt1: (TS28, knock-in reporter) PMID:24194600
- Rassf8: (TS28, knock-in reporter) PMID:24194600
- Jak1: (TS28, RT-PCR)
- Nr2c2: (TS28, RT-PCR)
- Lgals3bp: (TS28, RT-PCR)
- Wnt3 (WNT family member 3): (TS28, RT-PCR)
- Nid1: (TS28, RT-PCR)
- Itgb5: (TS28, RT-PCR)
- Ang: (TS28, knock-in reporter) PMID:24194600
- Fastk: (TS28, knock-in reporter) PMID:24194600
- Cacna2d3: (TS28, RT-PCR)
- Sik1: (TS28, knock-in reporter) PMID:24194600
- Ssbp2: (TS28, knock-in reporter) PMID:24194600
- Hbq1a: (TS28, knock-in reporter) PMID:24194600
- Irs1: (TS28, RT-PCR)
- Retreg3: (TS28, northern) PMID:19838196
- Adora1: (TS28, RT-PCR)
- Slc23a3: (TS28, RT-PCR)
- Klk1b4: (TS28, RT-PCR)
- Ptger3 (prostaglandin E receptor 3 (subtype EP3)): (TS28, RT-PCR)
- Plcb1: (TS28, RT-PCR)
- Kras: (TS28, RT-PCR)
- Rhod: (TS28, RT-PCR)
- Cdan1: (TS28, knock-in reporter) PMID:24194600
- Flt1: (TS28, RT-PCR)
- Tfb2m: (TS28, RT-PCR)
- Nt5e: (TS28, RT-PCR)
- Rras: (TS28, RT-PCR)
- Gsdmc2: (TS28, northern) PMID:17350798; (TS28, RNA in situ) PMID:17350798
- Dnajc2: (TS28, RT-PCR)
- Higd2a: (TS28, knock-in reporter) PMID:24194600
- Ccr2: (TS28, RT-PCR)
- Eef1a1: (TS28, RT-PCR)
- Reg2: (TS28, knock-in reporter) PMID:24194600
- Atp6v0d1: (TS28, RT-PCR)
- Elf3: (TS28, knock-in reporter) PMID:24194600
- Atf6b: (TS28, knock-in reporter) PMID:24194600
- Ppbp: (TS28, knock-in reporter) PMID:24194600
- Apc: (TS28, RT-PCR)
- Itga5 (integrin alpha 5 (fibronectin receptor alpha)): (TS28, RT-PCR)
- Ltbr: (TS28, RT-PCR)
- Ptn: (TS28, RT-PCR)
- Fpgs: (TS28, RT-PCR)
- Sox14: (TS28, RT-PCR)
- Kcnh1: (TS28, RT-PCR)
- Cidec: (TS28, RT-PCR)
- Mki67: (TS28, immunohistochemistry) PMID:15514019
- Hoxa5: (TS28, RT-PCR)
- Hmx2: (TS28, knock-in reporter) PMID:24194600
- Map4k2: (TS28, RT-PCR)
- Htr1f: (TS28, RT-PCR)
- Inf2: (TS28, knock-in reporter) PMID:24194600
- Sdf4: (TS28, RT-PCR)
- Hoxd9: (TS28, RT-PCR)
- Igf2r: (TS28, RT-PCR)
- Bcl2l1: (TS28, RT-PCR)
- Cep250: (TS28, RT-PCR)
- Lrp5 (low density lipoprotein receptor-related protein 5): (TS28, RT-PCR)
- Mat2a: (TS28, knock-in reporter) PMID:24194600
- Lpp: (TS28, knock-in reporter) PMID:24194600
- Gas1: (TS28, RT-PCR)
- Oprk1: (TS28, RT-PCR)
- Ei24: (TS28, RT-PCR)
- Vil1: (TS28, RT-PCR)
- Ezr: (TS28, RT-PCR)
- Cavin3: (TS28, knock-in reporter) PMID:24194600
- Plcg1: (TS28, RT-PCR)
- Cd79b: (TS28, RT-PCR)
- Prkcq: (TS28, RT-PCR)
- Cilk1: (TS28, knock-in reporter) PMID:24194600
- Camk4: (TS28, RT-PCR)
- Ilrun: (TS28, knock-in reporter) PMID:24194600
- Ccr7: (TS28, RT-PCR)
- Atp13a2: (TS28, knock-in reporter) PMID:24194600
- Tmem184b: (TS28, knock-in reporter) PMID:24194600
- Btbd1 (BTB domain containing 1): (TS28, knock-in reporter) PMID:24194600
- Hoxd10: (TS22, RNA in situ) PMID:21854845
- Folr1: (TS28, knock-in reporter) PMID:24194600
- Hoxb6: (TS28, RT-PCR)
- Alas2: (TS28, RT-PCR)
- Ivd (isovaleryl coenzyme A dehydrogenase): (TS28, knock-in reporter) PMID:24194600
- Mcl1: (TS28, RT-PCR)
- Nfil3 (nuclear factor, interleukin 3, regulated): (TS28, knock-in reporter) PMID:24194600
- Trac (T cell receptor alpha constant): (TS28, RT-PCR)
- Adcy4: (TS28, RT-PCR)
- Hoxa7: (TS28, RT-PCR)
- Ephb4: (TS28, RT-PCR)
- Rnf10: (TS28, knock-in reporter) PMID:24194600
- Xrcc1: (TS28, RT-PCR)
- Gas6: (TS28, knock-in reporter) PMID:24194600
- Jun: (TS28, RT-PCR)
- Gsdmc3: (TS28, northern) PMID:17350798; (TS28, RNA in situ) PMID:17350798
- Ptprs: (TS28, knock-in reporter) PMID:24194600
- Slc6a13 (solute carrier family 6 (neurotransmitter transporter, GABA), member 13): (TS28, RT-PCR)
- Bax (BCL2-associated X protein): (TS28, RT-PCR)
- Itgb4: (TS28, RT-PCR)
- Bacc1: (TS28, knock-in reporter) PMID:24194600
- Fas: (TS28, RT-PCR)
- Gcdh: (TS28, RT-PCR)
- Sox6: (TS28, RT-PCR)
- Caskin2: (TS28, knock-in reporter) PMID:24194600
- Gpr151: (TS28, RT-PCR)
- Flot2: (TS28, RT-PCR)
- Nin: (TS28, knock-in reporter) PMID:24194600
- Rnf186: (TS28, knock-in reporter) PMID:24194600
- B3gnt3: (TS28, RT-PCR)
- Klf5: (TS28, northern) PMID:9973612
- Tubb4a: (TS28, RT-PCR)
- Nudt14 (nudix hydrolase 14): (TS28, knock-in reporter) PMID:24194600
- Bcar1: (TS28, RT-PCR)
- Ret: (TS28, RT-PCR)
- Itga2: (TS28, RT-PCR)
- Hccs: (TS28, RT-PCR)
- Ptpn18: (TS28, RT-PCR)
- Avpr1a: (TS28, RT-PCR)
- Tlr2: (TS28, RT-PCR)
- Synm: (TS28, knock-in reporter) PMID:24194600
- Nxn: (TS28, knock-in reporter) PMID:24194600
- Jak3: (TS28, RT-PCR)
- Cd47: (TS28, RT-PCR)
- Pcna: (TS28, immunohistochemistry) PMID:17350798
- Ddrgk1: (TS28, knock-in reporter) PMID:24194600
- Negr1: (TS28, knock-in reporter) PMID:24194600
- Sox11: (TS28, RT-PCR)
- Capn5: (TS28, RT-PCR)
- Rgs5: (TS28, RT-PCR)
- Sema6c: (TS28, RT-PCR)
- Gpr20: (TS28, knock-in reporter) PMID:24194600
- Plin4: (TS28, knock-in reporter) PMID:24194600
- Fkbp5: (TS28, RT-PCR)
- Ube2j1: (TS28, knock-in reporter) PMID:24194600
- Notch3: (TS28, knock-in reporter) PMID:24194600; (TS28, RT-PCR)
- Kcnj12 (potassium inwardly-rectifying channel, subfamily J, member 12): (TS28, RT-PCR)
- Rp9: (TS28, knock-in reporter) PMID:24194600
- Nos1 (nitric oxide synthase 1, neuronal): (TS28, RT-PCR)
- Aqp6: (TS28, knock-in reporter) PMID:24194600
- Sstr2 (somatostatin receptor 2): (TS28, RT-PCR)
- Cd8b1: (TS28, RT-PCR)
- Tank: (TS28, RT-PCR)
- Erf: (TS28, knock-in reporter) PMID:24194600
- Abcb1a: (TS28, northern) PMID:8547326; (TS28, RT-PCR)
- Adipor2: (TS28, RT-PCR)
- S1pr4 (sphingosine-1-phosphate receptor 4): (TS28, RT-PCR)
- Ube2e2: (TS28, knock-in reporter) PMID:24194600
- Gck: (TS28, RT-PCR)
- Fndc3b: (TS28, knock-in reporter) PMID:24194600
- Slc39a7: (TS28, knock-in reporter) PMID:24194600
- Myl4 (myosin, light polypeptide 4): (TS28, RT-PCR)
- Pygo2: (TS28, knock-in reporter) PMID:24194600
- Gpr19: (TS28, RT-PCR)
- Slc2a1: (TS28, RT-PCR)
- Gcg: (TS28, RT-PCR)
- Gsdmc4: (TS28, RNA in situ) PMID:17350798; (TS28, northern) PMID:17350798
- Cybb: (TS28, RT-PCR)
- Chrna2: (TS28, RT-PCR)
- Epn3: (TS28, knock-in reporter) PMID:24194600
- Fgf9: (TS28, RT-PCR)
- Cd2: (TS28, RT-PCR)
- Ikzf5: (TS28, knock-in reporter) PMID:24194600
- Mtnr1a: (TS28, RT-PCR)
- Prkaca (protein kinase, cAMP dependent, catalytic, alpha): (TS28, RT-PCR)
- Calb1: (TS28, RT-PCR)
- Sox9: (TS28, RT-PCR)
- Plcb4: (TS28, knock-in reporter) PMID:24194600
- Omp: (TS28, RT-PCR)
- Actg1: (TS28, knock-in reporter) PMID:24194600
- Rufy3: (TS28, knock-in reporter) PMID:24194600
- Gabbr1 (gamma-aminobutyric acid type B receptor subunit 1): (TS28, RT-PCR)
- Fam20a: (TS28, knock-in reporter) PMID:24194600
- Ywhaq: (TS28, RT-PCR)
- Pde1c: (TS28, RT-PCR)
- Fgfr1: (TS28, RT-PCR)
- Pla2g2c: (TS28, RT-PCR)
- Rtkn: (TS28, RT-PCR)
- Ptger2: (TS28, RT-PCR)
- Zbed4: (TS28, knock-in reporter) PMID:24194600
- Frk: (TS28, RT-PCR)
- Ghr: (TS28, RT-PCR)
- Tst: (TS28, knock-in reporter) PMID:24194600
- Prune1: (TS28, knock-in reporter) PMID:24194600
- Cd8a: (TS28, RT-PCR)
- Htr1b (5-hydroxytryptamine (serotonin) receptor 1B): (TS28, RT-PCR)
- Hspb1: (TS28, RT-PCR)
- Tmem106b (transmembrane protein 106B): (TS28, knock-in reporter) PMID:24194600
- Acvrl1: (TS28, RT-PCR)
- Klf3: (TS28, RT-PCR)
- Fzd4: (TS28, knock-in reporter) PMID:24194600
- Bmi1: (TS28, knock-in reporter) PMID:24194600
- Erap1 (endoplasmic reticulum aminopeptidase 1): (TS28, RT-PCR)
- Krt8: (TS28, northern) PMID:7910823
- Vps39: (TS28, knock-in reporter) PMID:24194600
- Myb: (TS28, knock-in reporter) PMID:24194600
- Cd55: (TS28, RT-PCR)
- Bak1: (TS28, RT-PCR)
- Gstt2: (TS28, RT-PCR)
- Meis3 (Meis homeobox 3): (TS28, knock-in reporter) PMID:24194600
- Tomm6: (TS28, knock-in reporter) PMID:24194600
- Rgl2 (ral guanine nucleotide dissociation stimulator-like 2): (TS28, RT-PCR)
- Myh11: (TS28, RT-PCR)
- Fbp2: (TS28, RT-PCR); (TS28, knock-in reporter) PMID:24194600
- Stat5b: (TS28, RT-PCR)
- Plekha8: (TS28, knock-in reporter) PMID:24194600
- Erbb2: (TS28, RT-PCR)
- Ace: (TS28, knock-in reporter) PMID:24194600; (TS28, RT-PCR)
- Elfn2: (TS28, knock-in reporter) PMID:24194600
- Pon3: (TS28, RT-PCR)
- Usp48: (TS28, immunohistochemistry) PMID:25575566
- Kdr: (TS28, RT-PCR)
- Vip: (TS28, RT-PCR)
- Etv5: (TS22, knock-in reporter) PMID:30923534
- Tcf21: (TS21, RNA in situ) PMID:17908931
- Casc3: (TS28, knock-in reporter) PMID:24194600
- Igfbp7: (TS28, RT-PCR)
- Pdia3: (TS28, RT-PCR)
- Fgd1: (TS28, RT-PCR)
- Mapkapk2: (TS28, RT-PCR)
- Cfap68: (TS28, knock-in reporter) PMID:24194600
- Mea1: (TS28, RT-PCR)
- Kcnj6: (TS28, RT-PCR)
- Klk14: (TS28, knock-in reporter) PMID:24194600
- Irgm1: (TS28, RT-PCR)
- Plk4 (polo like kinase 4): (TS28, RT-PCR)
- Cxcr3: (TS28, RT-PCR)
- Dok2: (TS28, western) PMID:10428862
- Dlg5: (TS28, knock-in reporter) PMID:24194600
- Ppox: (TS28, RT-PCR)
- F8 (coagulation factor VIII): (TS28, RT-PCR)
- Nefh: (TS28, RT-PCR)
- Tubb2a: (TS28, RT-PCR)
- Lama4: (TS28, knock-in reporter) PMID:24194600
- Atrn: (TS28, knock-in reporter) PMID:24194600
- Fos: (TS28, RT-PCR)
- Mmp17: (TS28, RT-PCR)
- Krit1 (KRIT1, ankyrin repeat containing): (TS28, knock-in reporter) PMID:24194600
- Egf: (TS28, RT-PCR)
- Cr1l: (TS28, RT-PCR)
- Tmem119: (TS28, knock-in reporter) PMID:24194600
- Abi1: (TS28, RT-PCR)
- Phc3: (TS28, knock-in reporter) PMID:24194600
- Ntan1: (TS28, RT-PCR)
- Itga3: (TS28, RT-PCR)
- Atf3: (TS28, RT-PCR)
- Ccr1l1: (TS28, RT-PCR)
- Itgb1: (TS28, RT-PCR)
- Fadd: (TS28, RT-PCR)
- Xiap: (TS28, RT-PCR)
- Cd4: (TS28, RT-PCR)
- Lep: (TS28, RT-PCR)
- Uqcrb: (TS28, knock-in reporter) PMID:24194600
- Grid1: (TS28, RT-PCR)
- Zrsr2: (TS28, RT-PCR)
- Eci2: (TS28, knock-in reporter) PMID:24194600
- Prelp: (TS28, knock-in reporter) PMID:24194600
- Iqub: (TS28, knock-in reporter) PMID:24194600
- Adora2a: (TS28, RT-PCR)
- Ccndbp1: (TS28, RT-PCR)
- Dad1: (TS28, RT-PCR)
- Chst3: (TS28, RT-PCR)
- Afap1l2: (TS28, knock-in reporter) PMID:24194600
- Tmem174: (TS28, knock-in reporter) PMID:24194600
- Hoxc6: (TS28, RT-PCR)
- Htr1d: (TS28, RT-PCR)
- Adipor1: (TS28, RT-PCR)
- Kcnq2: (TS28, RT-PCR)
- Oas1g (2'-5' oligoadenylate synthetase 1G): (TS28, western) PMID:7930758

Structure: cecum
Identifier: EMAPA:35197
Parent terms: part of midgut; part of large intestine
Child terms with annotated genes: apex of cecum (477); cecum epithelium (6); cecum mesenchyme (4)
